Organism: Homo sapiens
Source: Harmonizome dataset DISEASES Text-mining Gene-Disease Association Evidence Scores 2025
Set type: disease
Association: gene-disease associations from automated text-mining of biomedical literature
Measurement: association by text-mining

Genes (18):
SAT1, CD300E, AMIGO1, SMIM1, PROP1, DNAL1, MYZAP, BCHE, RNF103, ERV3-1, ERVFRD-1, AFF2, ERVW-1, IL4, IFNG, NSF, SLC9C1, SIX6

Gene set: Tungiasis
A parasitic ectoparasitic infectious disease that is an inflammatory skin disease caused by the parasitic infestation of the female chigoe flea, Tunga penetrans in animals and humans. The symptoms include skin inflammation, severe pain, itching, and a lesion at the site of infection that is characterized by a black dot at the center of a swollen red lesion, surrounded a white halo. (Human Disease Ontology, DOID_0050266)
